# single-stranded DNA 3'-5' DNA exonuclease activity

Organism: Rattus norvegicus
Source: Gene Ontology annotations
Aspect: molecular function
Evidence codes: IBA biological aspect of ancestor; IEA electronic annotation; ISO sequence orthology; ISS sequence or structural similarity

Catalysis of the sequential cleavage of mononucleotides from a free 3' terminus of a single-stranded DNA molecule.

Genes annotated directly (6):
- Exd2 (exonuclease 3'-5' domain containing 2): enables, IEA; IBA; ISO
- Isg20 (interferon stimulated exonuclease gene 20): enables, IEA; ISO
- Meiob (meiosis specific with OB-fold): enables, ISS; IBA; IEA; ISO
- Pole (DNA polymerase epsilon, catalytic subunit): enables, IBA
- Polg (DNA polymerase gamma, catalytic subunit): enables, ISS; IBA; ISO
- Tatdn3 (TatD DNase domain containing 3): enables, IEA; ISO

Identifier: GO:0008310
Synonyms: single-stranded DNA 3'-5' exodeoxyribonuclease activity
Parent terms: is a 3'-5'-DNA exonuclease activity; is a single-stranded DNA exodeoxyribonuclease activity
